Compounds and their targets, Probes & Drugs
Organism: Homo sapiens

PD092666: SLC6A4 (biochemical pActivity 8.24); HRH3 (biochemical pActivity 8.11)
PD092959: SLC6A4 (biochemical pActivity 8.25)
PD182182: SLC6A4 (biochemical pActivity 8.28)
PD093008: SLC6A4 (biochemical pActivity 8.29); HRH3 (biochemical pActivity 8.7)
PD242770: SLC6A4 (biochemical pActivity 8.29); HTR2A (biochemical pActivity 7.17); KCNH2 (biochemical pActivity 6.01)
PD093028: SLC6A4 (biochemical pActivity 8.32); HRH3 (biochemical pActivity 8.4)
PD092694: SLC6A4 (biochemical pActivity 8.37); HRH3 (biochemical pActivity 8.18)
PD092662: SLC6A4 (biochemical pActivity 8.37); HRH3 (biochemical pActivity 8.88)
PD093018: SLC6A4 (biochemical pActivity 8.42); HRH3 (biochemical pActivity 7.96)
PD093338: SLC6A4 (biochemical pActivity 8.44); HRH3 (biochemical pActivity 7.03)
PD093344: SLC6A4 (biochemical pActivity 8.44); HRH3 (biochemical pActivity 8.5)
Desmethylcitalopram (hydrochloride): SLC6A4 (biochemical pActivity 8.44); SLC6A2 (biochemical pActivity 5.74)
PD093324: SLC6A4 (biochemical pActivity 8.46); HRH3 (biochemical pActivity 7.28)
PD093316: SLC6A4 (biochemical pActivity 8.47); HRH3 (biochemical pActivity 6.37)
PD093034: SLC6A4 (biochemical pActivity 8.47); HRH3 (biochemical pActivity 7.33)
PD217354: SLC6A4 (biochemical pActivity 8.48); KCNH2 (biochemical pActivity 5.25); HTR2A (biochemical pActivity 6.69)
PD093020: SLC6A4 (biochemical pActivity 8.49); HRH3 (biochemical pActivity 8.02)
PD093030: SLC6A4 (biochemical pActivity 8.54); HRH3 (biochemical pActivity 7.16)
PD093012: SLC6A4 (biochemical pActivity 8.54); HRH3 (biochemical pActivity 8.58)
[125I]RTI55: SLC6A4 (biochemical pActivity 8.55); SLC6A2 (biochemical pActivity 8.55); SLC6A3 (biochemical pActivity 8.2; cellular pActivity 7.45)
PD180911: SLC6A4 (biochemical pActivity 8.55); SLC6A3 (biochemical pActivity 6.64); SLC6A2 (biochemical pActivity 6.92)
PD090936: SLC6A4 (biochemical pActivity 8.56; cellular pActivity 7.23); HTR1A (cellular pActivity 7.96)
PD093346: SLC6A4 (biochemical pActivity 8.6); HRH3 (biochemical pActivity 8.27)
PD178886: SLC6A4 (biochemical pActivity 8.6); SLC6A3 (biochemical pActivity 8.39); SLC6A2 (biochemical pActivity 8.2)
PD090942: SLC6A4 (biochemical pActivity 8.62; cellular pActivity 7.61); HTR1A (cellular pActivity 7.65)
PD093310: SLC6A4 (biochemical pActivity 8.64); HRH3 (cellular pActivity 8.62)
S33005: SLC6A4 (biochemical pActivity 8.68); SLC6A2 (biochemical pActivity 5.82)
PD093042: SLC6A4 (biochemical pActivity 8.7); HRH3 (biochemical pActivity 7.92)
PD093322: SLC6A4 (biochemical pActivity 8.7); HRH3 (biochemical pActivity 8.33)
PD090138: SLC6A4 (biochemical pActivity 8.71)
PD180234: SLC6A4 (biochemical pActivity 8.72)
PD093318: SLC6A4 (biochemical pActivity 8.72); HRH3 (biochemical pActivity 8.01)
PD182987: SLC6A4 (biochemical pActivity 8.74)
PD093358: SLC6A4 (biochemical pActivity 8.74); HRH3 (biochemical pActivity 7.96)
PD093044: SLC6A4 (biochemical pActivity 8.74); HRH3 (biochemical pActivity 8.01)
PD182235: SLC6A4 (biochemical pActivity 8.76)
PD089490: SLC6A4 (biochemical pActivity 8.77); DRD2 (biochemical pActivity 7.96)
PD182030: SLC6A4 (biochemical pActivity 8.78)
PD182876: SLC6A4 (biochemical pActivity 8.78)
PD093328: SLC6A4 (biochemical pActivity 8.85); HRH3 (biochemical pActivity 7.77)
